# RELB (RELB proto-oncogene, NF-kB subunit)

Organism: Homo sapiens
Source: ChEA3 tissue library, breast
Content: genes co-expressed with the factor in samples of this tissue

Co-expressed genes (300):
NFKBIE, NFKB2, TNIP1, CSNK1G2, STK40, RP11-221H10.2, SEC14L2, ZNF335, LRWD1, CEBPB, NSFL1C, LELP1, RP11-451O18.1, RP11-46I8.1, MUPP, PRADC1P1, BX682235.1, XXYAC-YR12DB5.1, PRAMEF29P, CTD-2017D15.1, IL6RP1, CTC-412M14.6, HTR3D, HMGN2P19, RP11-671E7.1,
RP13-228J13.10, PRPF19P1, COL11A2P1, CXCR3, GNA11, AC005008.3, RP11-101B14.1, RP11-8L8.1, KCNN4, OR5G1P, WHRN, RNPS1P1, OR2I1, OR9G3P, TREML5P, KRTAP4-7, ICAM1, RP11-561B11.1, PAXBP1P1, MED15P3, FRMD8P1, SERPINA7P1, ALOX12P1, WNT10A, TAPBP,
RP11-972P1.8, PHC2, OSTCP2, RP11-555H23.1, IGLC4, MAFG, TAAR4P, BCRP9, SELPLG, IGHV1OR21-1, ADGRF5P2, IKBKE, TRBV2, RELA, NXF5, TRIM47, FAM20C, NDUFB4P4, RP11-379P1.4, RP1-229K20.8, PPP1R15A, STAT5B, RPS26P21, TULP3P1, MAP1S,
MTCO3P46, METTL17, INPP5K, SBNO2, ARHGDIA, SH3GL1, RP11-641A6.5, TICAM1, IGLV3-31, IL32, MAP2K3, KB-288A10.19, POLR2KP2, RHBDF2, MTND4LP21, IFNA13, RP11-330M2.3, PLEKHM2, DUTP4, DAPK3, RP11-109E12.4, CDC42EP1, RP11-406A20.5, SUMO2P7, ST13P18,
PPP1R18, BACH2, ATP5PDP4, TOM1, MAN2B1, BCL3, NEUROD6, MBD3, CNIH3, IFITM4P, RP1-229K20.9, RP11-134K13.2, RNF126, TYMP, EFHD2, CYTH2, ZNF358, TPRA1, CYTH1, CLDN15, GSK3A, CTD-2564P9.3, OR5M1, ZYX, RAB11B,
FMNL1, TNFAIP2, ZNF865, EEF1A1P19, NPIPA8, AC244489.1, FAM174C, MYDGF, PGLS, PML, TRAV8-6, KLHL21, LIMK1, TRAF2, GPR33, CYCSP32, OR4S1, ST6GALNAC4, BFSP2, XAB2, PDLIM4, TRABD, SEMA6C, SH3KBP1, FBXW5,
CFL1P6, PLAUR, SCAF1, PKN1, TNPO1P1, STRN4, ATP6V1F, APBA3, MVP, MCRIP1, CEBPD, TSSC4, BRI3, RASSF1, GPSM1, PTPN23, ZNF524, RP11-373E16.1, SIRT6, BABAM1, DDTP1, NR1H2, HECTD3, MTAPP1, COLGALT1,
KRT18P13, STING1, CNN2, TMUB1, LMF2, SF3A2, MAP2K7, PPP2R5B, CCDC124, MGAT4B, RNH1, MVB12A, TSPO, BPY2, BPY2B, BPY2C, BIN3, ABHD17A, ADA, RP11-436H11.1, KDM6B, MYH9, GRXCR1, RP11-727F15.14, CLIP2,
AC073464.6, MIIP, RNF113A, HLA-K, STX4, RP11-19G24.2, CCDC61, PNPLA6, RP11-382N13.6, ABHD8, TMEM81, FLOT2, MFSD12, UBTD1, ARL4C, FAM89B, CSF1, RPL12P44, ZSWIM4, PTDSS2, SELENOM, USP17L1, INAFM1, MEX3D, VPS37B,
LRFN3, RAB11FIP5, KIF21B, SUGP1, CIAO2AP1, ZC3H12A, OR7E149P, FAM186A, TPGS1, FPGS, MELTF, SCO2, DCAF15, ARHGEF18, SLC25A22, SRF, KCTD2, EHBP1L1, FAAP20, PLEKHA4, SNAPC2, SLC39A13, RNPEPL1, MAP3K11, APBB1,
ZNF787, RP11-456A14.1, SLC25A28, MAP2K2, PPARD, GFOD3P, CDC42EP5, HAPLN3, POLRMT, ABRA, DEDD2, ZNF416, RP1-305G21.1, GAPDHP41, IP6K1, IL4R, MTND5P41, RP11-748H22.2, UBE2L4, NFKB1, STK11, TAP1, AMPD2, IL27RA, SSBP4,
KIAA2013, TMEM259, RIN3, RPL13P2, CAPG, MGAT1, ARHGEF1, GRAMD1A, IQCF6, TRBV3-1, CDC37, PHF1, BAP1, PEX14, HMGXB3, RPS6KA4, TRAF3, RP11-627D16.2, CCDC85B, MAP1LC3A, SDF4, MYO9B, ZNF672, IFRD2, NOX3
